GO term: macrophage chemotaxis
Species: Gallus gallus
Database: Gene Ontology annotations
Description: The movement of a macrophage in response to an external stimulus.
Identifier: GO:0048246
Parent terms: is a leukocyte chemotaxis; is a macrophage migration
Aspect: biological process
Evidence codes: IBA biological aspect of ancestor; IDA direct assay; IEA electronic annotation

Genes annotated directly (2):
- IL8L2 (interleukin 8 like 2): involved in, IDA (occurs in chorioallantoic membrane) PMID:9878121
- LGALS3 (galectin 3): involved in, IBA; IEA

Genes annotated directly: involved in, IEA (4):
TAFA4, A0A8V0XMR8, EDNRB, EDN2
